# Runx3

Organism: Mus musculus
Source: miEAA, TransmiR Transcription factors precursor

microRNAs (141):
- mmu-mir-5129
- mmu-mir-1967
- mmu-mir-3473c
- mmu-mir-8104
- mmu-mir-26b
- mmu-mir-1271
- mmu-mir-7683
- mmu-mir-8107
- mmu-mir-7057
- mmu-mir-5121
- mmu-mir-7026
- mmu-mir-3069
- mmu-mir-7021
- mmu-mir-7080
- mmu-mir-719
- mmu-mir-7068
- mmu-mir-6916
- mmu-mir-6537
- mmu-mir-5627
- mmu-mir-22
- mmu-mir-12180
- mmu-mir-6957
- mmu-mir-5619
- mmu-mir-1929
- mmu-mir-7001
- mmu-mir-3083b
- mmu-mir-8099-1
- mmu-mir-5123
- mmu-mir-8112
- mmu-mir-6997
- mmu-mir-3087
- mmu-mir-7042
- mmu-mir-7064
- mmu-mir-7073
- mmu-mir-695
- mmu-mir-7682
- mmu-mir-3960
- mmu-mir-1936
- mmu-mir-342
- mmu-mir-7024
- mmu-mir-6964
- mmu-mir-5624
- mmu-mir-1981
- mmu-mir-7023
- mmu-mir-6961
- mmu-mir-5113
- mmu-mir-6968
- mmu-mir-101c
- mmu-mir-5620
- mmu-mir-3061
- mmu-mir-6940
- mmu-mir-7687
- mmu-mir-6928
- mmu-mir-1945
- mmu-mir-6912
- mmu-mir-3474
- mmu-mir-7675
- mmu-mir-212
- mmu-mir-139
- mmu-mir-7094-1
- mmu-mir-1893
- mmu-mir-6979
- mmu-mir-7059
- mmu-mir-8111
- mmu-mir-1946b
- mmu-mir-5135
- mmu-mir-1843a
- mmu-mir-326
- mmu-mir-6999
- mmu-mir-6934
- mmu-mir-6898
- mmu-mir-3082
- mmu-mir-6951
- mmu-mir-6936
- mmu-mir-1894
- mmu-mir-7077
- mmu-mir-6910
- mmu-mir-6959
- mmu-mir-7662
- mmu-mir-7078
- mmu-mir-1907
- mmu-mir-7079
- mmu-mir-7047
- mmu-mir-6236
- mmu-mir-7237
- mmu-mir-6900
- mmu-mir-3077
- mmu-mir-7665
- mmu-mir-7058
- mmu-mir-6913
- mmu-mir-8116
- mmu-mir-7049
- mmu-mir-7115
- mmu-mir-8106
- mmu-mir-207
- mmu-mir-1930
- mmu-mir-7a-1
- mmu-mir-7650
- mmu-mir-3618
- mmu-mir-3088
- mmu-mir-6924
- mmu-mir-5618
- mmu-mir-3057
- mmu-mir-877
- mmu-mir-761
- mmu-mir-1306
- mmu-mir-7036b
- mmu-mir-497b
- mmu-mir-32
- mmu-mir-8093
- mmu-mir-6541
- mmu-mir-6952
- mmu-mir-875
- mmu-mir-8098
- mmu-mir-5615-1
- mmu-mir-7061
- mmu-mir-5100
- mmu-mir-8096
- mmu-mir-6907
- mmu-mir-491
- mmu-mir-1938
- mmu-let-7g
- mmu-mir-3084-1
- mmu-mir-7015
- mmu-mir-6990
- mmu-mir-1927
- mmu-mir-3473d
- mmu-mir-6929
- mmu-mir-6920
- mmu-mir-8119
- mmu-mir-1947
- mmu-mir-6371
- mmu-mir-5125
- mmu-mir-8120
- mmu-mir-132
- mmu-mir-1668
- mmu-mir-2861
- mmu-mir-7053
- mmu-mir-599
- mmu-mir-324
- mmu-mir-3064
